Joubert Syndrome 18
Homo sapiens, Alliance of Genome Resources disease annotations

A Joubert syndrome that has material basis in homozygous mutation in the TCTN3 gene on chromosome 10q24.

Identifier: DOID:0110987
Synonyms: JBTS18
Parent terms: is a Joubert syndrome
Evidence codes: IAGP association of genotype and phenotype

Associated genes (1):
- TCTN3 (tectonic family member 3): implicated, IAGP
